conditioned place preference
Canis lupus familiaris, Gene Ontology annotations

The associative learning process by which an animal learns and remembers an association between a neutral, unchanging environment and a putatively rewarding, internal state produced by a xenobiotic or drug.

Identifier: GO:1990708
Parent terms: is a associative learning
Aspect: biological process
Evidence codes: IEA electronic annotation

Genes annotated directly (1):
- SLC1A1 (solute carrier family 1 member 1): involved in, IEA
